# CTP-dependent diacylglycerol kinase activity

Organism: Schizosaccharomyces pombe
Source: Gene Ontology annotations
Aspect: molecular function
Evidence codes: IEA electronic annotation; ISS sequence or structural similarity

Catalysis of the reaction: a 1,2-diacyl-sn-glycerol + CTP = a 1,2-diacyl-sn-glycero-3-phosphate + CDP + H+.

Genes annotated directly (1):
- ptp4 (phosphatidate cytidylyltransferase Ptp4): enables, IEA; ISS

Identifier: GO:0141035
Synonyms: diacylglycerol kinase activity (CTP)
Parent terms: is a lipid kinase activity; is a phosphotransferase activity, alcohol group as acceptor
